# ATPAF2

Organism: Homo sapiens
Source: Harmonizome dataset Pathway Commons Protein-Protein Interactions
Set type: interacting protein
Association: protein-protein associations from low-throughput or high-throughput protein-protein interaction data
Measurement: association by data aggregation

ATP synthase mitochondrial F1 complex assembly factor 2. This gene encodes an assembly factor for the F(1) component of the mitochondrial ATP synthase. This protein binds specifically to the F1 alpha subunit and is thought to prevent this subunit from forming nonproductive homooligomers during enzyme assembly. This gene is located within the Smith-Magenis syndrome region on chromosome 17. An alternatively spliced transcript variant has been described, but its biological validity has not been determined. [provided by RefSeq, Jul 2008] (NCBI Entrez Gene Database, 91647)

Genes (6):
PRDM14 ATP5F1A ATP5F1B APP NRF1 IKZF3

Link: http://www.ncbi.nlm.nih.gov/gene/91647
